KLF1 (KLF transcription factor 1)
Homo sapiens, DoRothEA

Confidence scale: A (highest, curated) to E (lowest, predicted from motifs or co-expression)

Confidence C, positive mode of regulation (51):
RALGDS, TCEA2, TBC1D14, MICALL2, CPAMD8, SNAP47, AGRN, SGMS1, ZFP36, NADK, SH3BP2, GPR137, NOL4L, EVL, YWHAZ, RAB3IL1, PLEC, ZNF276, NQO2, EGFL7, KCTD2, SEPTIN9, RNF38, SPTB, SLC6A6,
LTBP4, ANK1, JADE2, PKM, STON2, KCNN4, MAST1, CTSB, SLC4A1, RERE, ADAP1, ARHGAP45, UXS1, XXYLT1, KLHL21, HBB, CNPPD1, OSBP2, PTPA, PIM1, CHID1, ACTB, AHNAK, FBRSL1, LYL1,
SORBS1
